butanediol biosynthesis
Saccharomyces cerevisiae, YeastCyc, ConsensusPathDB

Genes (1):
- BDH1 ((R,R)-butanediol dehydrogenase)
